proteasome degradation pathway involving cullin-dependent ubiquitin ligases
Rattus norvegicus, Rat Genome Database Pathway Ontology annotations

A proteasome degradation pathway mediated by cullins. Cullins are components of E3 ligase complexes and substrates for Nedd8 - a ubiquitin-like molecule. Neddylation is thought to modulate the activity of cullins.

Identifier: PW:0000415
Parent terms: is a ubiquitin/proteasome degradation pathway
Evidence codes: ISO sequence orthology; ISS sequence or structural similarity; TAS traceable author statement

Genes annotated directly (11):
- Cul1 (cullin 1): ISS PMID:10772955
- Uba3 (ubiquitin-like modifier activating enzyme 3): TAS PMID:11818503
- Cul5 (cullin 5): TAS PMID:12821186
- Ube2m (ubiquitin-conjugating enzyme E2M): ISS PMID:15694336
- Vhl (von Hippel-Lindau tumor suppressor): ISS PMID:15601820
- Cul7 (cullin 7): ISO PMID:12481031
- Rbx1 (ring-box 1): ISS PMID:15021886
- Nedd8 (NEDD8 ubiquitin like modifier): ISS PMID:15180522
- Nae1 (NEDD8 activating enzyme E1 subunit 1): ISO PMID:9694792
- Cul3 (cullin 3): ISS PMID:15601839
- Cul2 (cullin 2): ISS PMID:11818338
